pyrimidine-containing compound transmembrane transport
Pseudomonas aeruginosa PAO1, Gene Ontology annotations

The process in which a pyrimidine-containing compound is transported across a membrane. A pyrimidine-containing compound is any compound that contains pyrimidine or a formal derivative thereof.

Identifier: GO:0072531
Synonyms: pyrimidine-containing compound membrane transport
Parent terms: is a transmembrane transport; is a nitrogen compound transport
Child terms with annotated genes: pyrimidine nucleobase transmembrane transport (1)
Aspect: biological process
Evidence codes: IBA biological aspect of ancestor; IEA electronic annotation

Genes annotated directly (1):
- PA0013 (hypothetical protein): involved in, IBA; IEA

Further genes annotated to more specific terms (1):
uraA
